Organism: Xenopus tropicalis
Source: Gene Ontology annotations
Aspect: biological process
Evidence codes: ISS sequence or structural similarity

Genes annotated directly (1):
- klhl25 (kelch like family member 25): acts upstream of or within, ISS

GO term: positive regulation of CD4-positive, CD25-positive, alpha-beta regulatory T cell differentiation
Any process that activates or increases the frequency, rate or extent of differentiation of CD4-positive, CD25-positive, alpha-beta regulatory T cells.
Identifier: GO:0032831
Synonyms: positive regulation of CD4-positive, CD25-positive, alpha-beta regulatory T lymphocyte differentiation; positive regulation of CD4-positive, CD25-positive, alpha-beta regulatory T-cell differentiation; positive regulation of CD4-positive, CD25-positive, alpha-beta regulatory T-lymphocyte differentiation; up regulation of CD4-positive, CD25-positive, alpha-beta regulatory T cell differentiation; up-regulation of CD4-positive, CD25-positive, alpha-beta regulatory T cell differentiation; upregulation of CD4-positive, CD25-positive, alpha-beta regulatory T cell differentiation
Parent terms: is a regulation of CD4-positive, CD25-positive, alpha-beta regulatory T cell differentiation; is a positive regulation of CD4-positive, alpha-beta T cell differentiation; is a positive regulation of regulatory T cell differentiation
Regulates: positively regulates CD4-positive, CD25-positive, alpha-beta regulatory T cell differentiation
